Gene set: rachis wide WBPhenotype:0001943
Species: Caenorhabditis elegans
Database: WormEnrichr library Phenotypes WormBase 2018
Set type: genes associated with a phenotype

Genes (70):
aars-2, aco-2, acs-1, act-4, ani-2, arp-11, atln-1, C14C11.4, C49A9.9, C56A3.10, C56A3.9, cars-1, cars-2, clec-208, csn-6, cyk-4, dvc-1, E02H9.3, ect-2, eif-3.D, F21D5.7, F40H6.6, F48G7.5, F59H6.3, fasn-1,
fbxa-215, fem-3, gei-4, gld-2, gna-2, hmgs-1, hsp-90, hst-1, ints-4, itr-1, let-502, let-765, lin-45, mam-4, mdt-17, mek-2, mpk-1, nmy-2, noah-2, nssp-34, oma-1, osgn-1, ostd-1, pap-1, pgm-3,
pod-1, R186.3, R186.8, rab-11.1, rho-1, rmd-1, rog-1, sptf-3, sqv-4, srpa-68, T02H6.3, T07D10.8, tat-5, thoc-2, unc-45, Y41E3.1, Y54H5A.2, Y75B12A.1, ZC376.8, zmp-2
